GO term: bile acid catabolic process
Species: Mus musculus
Database: Gene Ontology annotations
Description: The chemical reactions and pathways resulting in the breakdown of bile acids, any of a group of steroid carboxylic acids occurring in bile.
Identifier: GO:0030573
Synonyms: bile acid breakdown; bile acid catabolism; bile acid degradation
Parent terms: is a bile acid metabolic process; is a monocarboxylic acid catabolic process
Aspect: biological process
Evidence codes: IDA direct assay; IEA electronic annotation

Genes annotated directly (1):
- Sult2a8 (sulfotransferase family 2A, dehydroepiandrosterone (DHEA)-preferring, member 8): involved in, IDA PMID:28442498; IDA PMID:33872606; IEA
